Relations of Homo sapiens IRX1 in curated interaction databases, through Pathway Commons

IRX1 interacts with ELAVL1 (BioGRID) [PMID 19322201]; TRPC4AP (BioGRID) [PMID 33961781].